positive regulation of insulin secretion involved in cellular response to glucose stimulus
Homo sapiens, Harmonizome dataset GO Biological Process Annotations

Any process that increases the frequency, rate or extent of the regulated release of insulin that contributes to the response of a cell to glucose. (Gene Ontology, GO_0035774)

Link: http://amigo.geneontology.org/amigo/term/GO:0035774
Set type: biological process
Association: gene-biological process associations from curated gene annotations
Measurement: association by literature curation

Genes (16):
HIF1A, BAD, ARRB1, C1QTNF12, PLA2G6, C2CD2L, GPR68, STX4, PPP3CB, OXCT1, GCG, CRH, SRI, GPLD1, PHPT1, CLTRN
